LYN (LYN proto-oncogene, Src family tyrosine kinase)
Homo sapiens, KEA3, ARCHS4.coexp library

Content: genes co-expressed with the kinase across public RNA-seq samples

Co-expressed genes (300):
ABCA7, ABTB1, ACSL1, ADA2, ADAM8, ADCY7, ADGRE1, ADGRE2, ADGRE3, ADGRE5, ADGRG3, AIF1, AKNA, ALOX5, AOAH, AP5B1, APBB1IP, APOBEC3A, APOBR, AQP9, ARAP1, ARHGAP25, ARHGAP27, ARHGAP30, ARHGAP4,
ARHGAP45, ARHGAP9, ARHGEF1, ARRB2, ATG16L2, BST1, BTK, C5AR1, CASP1, CASP5, CCDC88B, CCR1, CD300LB, CD37, CD53, CEACAM3, CEBPB, CFP, CHST15, CLEC12A, CLEC4D, CLEC4E, CLEC7A, CORO1A, COTL1,
CPPED1, CR1, CSF2RB, CSF3R, CSK, CTSS, CXCR1, CXCR2, CYBA, CYBB, CYTH1, CYTH4, DDX60L, DENND3, DOCK2, DOCK8, DOK3, DPEP2, DYSF, EFHD2, EHBP1L1, EHD1, ELF4, EMILIN2, EVI2B,
FAM157A, FAM78A, FCER1G, FCGR2C, FCGR3A, FCGR3B, FCN1, FERMT3, FFAR2, FGD3, FGL2, FGR, FLI1, FMNL1, FPR1, FPR2, FRAT1, FRAT2, FUT7, FYB1, GAB2, GCA, GLIPR2, GLT1D1, GMIP,
GNAI2, GPSM3, GRB2, GRK2, GRK6, HCAR2, HCAR3, HCG27, HCK, HCLS1, HK3, HLA-A, HLA-B, HLA-C, HLA-E, ICAM3, IFI30, IFITM2, IGF2R, IGSF6, IL10RA, IL17RA, IL4R, IL6R, INPP5D,
IRAK3, IRF5, ITGAM, ITGAX, ITGB2, ITM2B, JAML, KCNE3, KLF13, LAPTM5, LCP1, LCP2, LFNG, LGALS9, LILRA1, LILRA2, LILRA3, LILRA5, LILRA6, LILRB1, LILRB2, LILRB3, LIMD2, LIMK2, LITAF,
LRRC25, LRRK2, LSP1, LST1, MAN2B1, MAP3K3, MCL1, MEFV, MEGF9, MMP25, MNDA, MOB3A, MPEG1, MSRB1, MX2, MXD1, MYD88, MYO1F, MYO1G, MYO9B, NADK, NAMPT, NBEAL2, NCF1, NCF1B,
NCF1C, NCF2, NCF4, NFAM1, NHSL2, NIBAN1, NLRC4, NLRP12, NOD2, NPL, NRROS, NUMB, OGFRL1, OSCAR, P2RY13, PADI4, PARVG, PHOSPHO1, PIK3AP1, PIK3CD, PIK3R5, PILRA, PLBD1, PLCB2, PLEK,
PLEKHO1, PLEKHO2, PLXNC1, PPP1R18, PREX1, PRKCD, PROK2, PSD4, PTAFR, PTK2B, PTPN6, PTPRC, PTPRE, PTPRJ, R3HDM4, RAC2, RARA, RASGRP2, RASGRP4, RASSF2, RASSF3, RELT, RGS14, RGS19, RHOG,
RIN3, RIPOR2, RNF149, RNF19B, RPS6KA1, S100A9, SBNO2, SEC14L1, SECTM1, SELL, SEMA4A, SH3BP1, SH3BP2, SHKBP1, SIGLEC10, SIGLEC14, SIGLEC5, SIGLEC9, SIPA1, SIRPA, SIRPB1, SIRPB2, SLC12A6, SLC12A9, SLC15A3,
SLC43A2, SLC45A4, SLC6A6, SLC7A7, SMAP2, SMCHD1, SORL1, SPI1, SRGN, SSH2, STAT5B, STAT6, STK10, STK40, STX11, STXBP2, SYK, TBXAS1, TCIRG1, TFEB, TGFB1, THEMIS2, TLN1, TLR1, TLR2,
TLR4, TLR6, TLR8, TMEM154, TNFAIP2, TNFRSF10C, TNFRSF1B, TNIP1, TRANK1, TREM1, TRIM25, TXNIP, TYK2, TYMP, TYROBP, UNC13D, UNC93B1, VASP, VNN2, WAS, WIPF1, XPO6, ZBTB7B, ZDHHC18, ZYX
